Organism: Rattus norvegicus
Source: miEAA, miRWalk Pathways mature

microRNAs (6):
rno-miR-338-3p, rno-miR-30a-5p, rno-miR-190a-5p, rno-miR-383-5p, rno-miR-30c-5p, rno-miR-124-3p

microRNA set: rno04950 Maturity onset diabetes of the young
